GO term: mitochondrial crista
Species: Gallus gallus
Database: Gene Ontology annotations
Description: Any of the inward folds of the mitochondrial inner membrane. Their number, extent, and shape differ in mitochondria from different tissues and organisms. They appear to be devices for increasing the surface area of the mitochondrial inner membrane, where the enzymes of electron transport and oxidative phosphorylation are found. Their shape can vary with the respiratory state of the mitochondria.
Identifier: GO:0030061
Synonyms: mitochondrial cristae
Parent terms: is a cellular anatomical structure; part of mitochondrial inner membrane
Aspect: cellular component
Evidence codes: IEA electronic annotation

Genes annotated directly (3):
- OPA1 (OPA1, mitochondrial dynamin like GTPase): located in, IEA
- CIBAR1 (CBY1 interacting BAR domain containing 1): located in, IEA
- A0A8V0X7R9: located in, IEA
